Organism: Homo sapiens
Source: GTRD 20.06
Method: at least one ChIP-seq meta-cluster of the factor in the promoter, -1000 to +100 bp from the transcription start site

Bound genes (376):
NUF2 RUNX1T1 BMS1P4-AGAP5 WDR83OS TFAP4 STX16 HEBP2 HIPK3 EIF3F ENSG00000261727 ENSG00000255236 ENSG00000139323 ENSG00000259522 GPBP1 GALNS DOCK7 SGSM1 ENSG00000232480 ITGB3BP RNU7-27P MRPL3 NFATC3 STX18 TNPO3 MRPL44
TOR1AIP1 IL1R1 MPPE1 GTF2IP12 MPLKIP SYDE2 USP46 MRPL48 AGK-DT TATDN3 MYC DOCK7-DT ANO8 KCTD10 AL031665.2 ZDHHC6 ENSG00000154874 THUMPD2 LOC127814295 UNC119 CDK13 POC1B-GALNT4 ENSG00000064489 PDZD8 KBTBD4
STX16-NPEPL1 ZMPSTE24 TUT1 PIK3AP1 CCAR2 PIGZ COMMD2 GMFB DDX55 ENSG00000226355 STIM2-AS1 ENSG00000276784 NFIX AL353708.3 RNA5SP324 DCP1A MIR193B PSMF1 ZNF581 TMEM65 SH3KBP1 VILL PPP1CC LILRB3 PIK3CA
RESF1 TGFB2 MTERF4 MAIP1 ENSG00000255508 VTI1A ENSG00000277782 LUZP1 CPEB2-DT STEAP1 FAM13A ISY1-RAB43 SELENOH ENSG00000203546 NDUFS7 HIRA RPS7 AP3S2 TACO1 ENSG00000269590 LOC107984948 AFG2A MRPS31 DSTYK RGS5
TESC ZNF561-AS1 FRA10AC1 FAM234B SLC35D1 MOB3A UBE3B ARID1A MYH10 HDAC8 PPP3CC ENSG00000258285 MRPL40 AC004908.2 NSL1 MTBP PCLAF PEX13 FOXL1 NKAPD1 TUBGCP3 PTP4A3 LRP6 TWSG1-DT REV3L
GGH GOLGA3 NDUFS3 CCDC6 CTNNB1 CYREN ADAP2 SUGCT PDLIM1 TEFM TBC1D5 HYCC2 MINPP1 JPX PPEF1 BMS1P4 WDR83 PSMA1 LOC105370947 RANBP9 KIF2A CCDC97 GFOD1 ENSG00000265028 SENP1
CPEB2 GATA6-AS1 RFXANK SUPT7L TP53BP2 NUDT6 GLUD1P3 AGK ENSG00000198948 TJP3 DDX11L10 ENSG00000267001 ZNF561 DENND4C GARS1 ENSG00000176700 MRPL13 LINC02798 SRP54 WSCD2 C1orf159 PPARGC1B NR3C1 NDE1 NR1H3
LINC01748 TMEM41A ANAPC5 NMUR1 CAMSAP1 CSNK1D LINC01409 ENSG00000245958 SF3A3 SLC8B1 ENSG00000260584 KIF16B IPO4 RMND5B LINC02202 MRPS5 EFCAB7 NOC4L ISY1 MRPL30 VPS13B-DT VPS13B PSMD14 ENSG00000226767 INTS12
ATG4B NFATC4 CUL4A GTF3C5 OTUD3 PFKM WDR37 ACP2 ADA ZBTB34 ENSG00000223508 CHKA WDR36 ENSG00000228327 VPS37D SLX9 NEMP2-DT VAT1 ZNF248 GLI1 SUCLG2 METTL15 RSAD2 PSMD14-DT ENSG00000259826
PSMG3 ZNF638 LIG4 ECPAS EXOSC3 IMPA2 LOC105379327 PDE4C ENSG00000179101 USP46-DT ZNF580 BRF2 GFM2 TBC1D19 MIDN MITD1 ZNF792 KLHDC1 ADAT2 SLC39A3 TRAF3IP2-AS1 ABHD13 OSBPL6 TIMM29 FO704657.1
IKZF3 JMJD4 MRPL58 ZFP69 PIH1D2 PSTK ARHGAP1 SNRPB STX18-AS1 CWC27 C10orf88 ENSG00000254732 ENSG00000254779 DNAJB11 ENSG00000205622 SZRD1 TLNRD1 CDK11B TMEM222 UBE2O RNF213 EIF4E2 SLC4A1AP DDX51 ENSG00000259943
SLC29A3 RBM28 SGPP1 CLK1 RBBP5 DRG2 PIK3CA-DT ZNF408 YIPF2 BORCS8 DUS1L PCID2 MRTFA INCA1 PSMG3-AS1 ENSG00000228782 ZBTB45 SUCLG2-DT LMTK2 UBTF VPS51 AC003102.1 IGHMBP2 NSA2 TIGD1
MEGF9 IFT56 ENSG00000271784 SLC37A3 METTL9 PALM3 PLCD3 C12orf76 ENSG00000274430 REXO4 ENSG00000229931 GTPBP3 TRIP10 SMG7-AS1 GTF2E2 MBOAT2 TYW5 SLC12A2 TVP23B RASA1 ZNF391 RNVU1-15 KAT2B VPS9D1 ENSG00000141858
MKRN3 TMEM50B NSMAF TPI1P2 USP30 STIM2 PEX3 GSTCD AHDC1 FBXW8 IZUMO4 CELSR2 KIF1C SNAP47 FCHO1 MRPL21 NEMP2 PUS10 SREK1IP1 ZNF687 GLCCI1 ENSG00000258704 ARHGEF7 CD274 DESI2
INTS5 SMG7 LINC01547 SMG1P3 TRIP4 MBTPS2 SLC12A2-DT MRPL39 TLE3 NDUFAF1 LOC105372480 ZNF276 SEMA4B CCNC ST8SIA6 NDUFB3 ENSG00000215878 CMPK2 RCL1 ZNF596 DYRK1A ENSG00000196295 AC008572.1 MTMR9 SLC30A1
AP001269.4

Factor: RLF (RLF zinc finger)
